# ribosomal small subunit binding

Organism: Bos taurus
Source: Gene Ontology annotations
Aspect: molecular function
Evidence codes: IBA biological aspect of ancestor; IDA direct assay; IEA electronic annotation; ISS sequence or structural similarity

Binding to a small ribosomal subunit.

Genes annotated directly (9):
- USP16 (ubiquitin specific peptidase 16): enables, ISS
- DENR (density regulated re-initiation and release factor): enables, IBA
- PTCD3 (pentatricopeptide repeat domain 3): enables, IEA; ISS; IBA
- MTIF3 (mitochondrial translational initiation factor 3): enables, ISS
- G3BP1 (G3BP stress granule assembly factor 1): enables, IEA; ISS
- MCTS1 (MCTS1 re-initiation and release factor): enables, ISS
- ERAL1 (Era like 12S mitochondrial rRNA chaperone 1): enables, IEA; ISS; IBA
- MTIF2 (mitochondrial translational initiation factor 2): enables, IDA PMID:12095986
- EIF1 (eukaryotic translation initiation factor 1): enables, IBA; IEA

Genes annotated directly: enables, IEA (5):
- RBFA (ribosome binding factor A)
- UNG (uracil DNA glycosylase)
- LARP1 (La ribonucleoprotein 1, translational regulator)
- NME1 (non-metastatic cells 1, protein (NM23A) expressed in)
- DHX29 (DExH-box helicase 29)

Identifier: GO:0043024
Parent terms: is a ribosome binding
